Organism: Mus musculus (genes given as human orthologs)
Source: Harmonizome dataset Allen Brain Atlas Adult Mouse Brain Tissue Gene Expression Profiles
Set type: tissue
Association: gene-tissue associations by differential expression of gene across tissues
Measurement: gene expression by in situ hybridization

High expression (711):
GABRA2, SMARCA2, KRT81, NAT10, VARS2, PRKD1, HIKESHI, HOXC6, HOXB6, CENPL, KIF6, STPG3, FBXO24, CHRNG, SYNE4, TAS1R3, SLC60A2, SART1, CDKN2AIP, SPATC1L, UBTD1, PAX8, RARRES1, ING5, FNDC7,
THG1L, GSC, MAT1A, FAM171A2, PTGFR, CBX1, POC5, JAKMIP2, CNFN, SHLD2, ECI2, CCT7, LRP12, DMRT3, PCDHB2, C16orf54, NUBP1, TNNI2, POLM, MICU3, RTP1, DUSP28, ST6GALNAC1, LSM1, INTS2,
PTRH1, ANKRD13C, HOXB5, ASXL2, C18ORF21, OSGEPL1, CCDC102A, PFKFB1, LOC100129361, SEMA5B, PLCD4, GP2, HMGCLL1, MC4R, MOS, DLX3, ZUP1, LITAF, LRIG2, F2RL2, EP400, E2F4, MIDEAS, OR6B1, SCN4A,
NDUFA12, PTPN7, RAB38, TIMM17A, PAQR3, POLD3, SHROOM2, TEN1, ATP9A, PLA2G12A, SEMA6B, IL21R, GABPB1, XKR9, GEN1, LYZL6, CORO6, SLC44A1, RAB32, INTS6L, ASB6, GUCD1, PODN, DDA1, CAPG,
EVI2A, TAF1B, C5orf47, CCDC68, TXLNG, CBLIF, KBTBD11, RILP, CITED2, KLHL40, SLC40A1, SLC34A1, CD22, PPHLN1, FNBP4, GPANK1, ADAM9, TBC1D2, TNNI1, CHRNE, HSD17B1, CNOT11, BCL2L15, GUCA2A, NR1H2,
MORC4, TLCD3B, ZKSCAN2, SERPINB1, NECTIN4, ITGB1BP2, STK35, IFFO1, TCAF2, TRIM37, TRMT2B, GEMIN7, CFAP300, KMT2B, CCDC87, NT5DC1, OSER1, ZNF280C, ARSI, GXYLT1, ZNF585A, CYP2R1, NAT9, DEF6, STUB1,
TOR1AIP1, CLDN17, CA13, DDIT4, OR51I2, PROX2, SMCR8, HOXA2, NMU, TMED6, NKIRAS2, GOLT1A, HORMAD2, GK2, TRAPPC2L, MISP, PPP2R5E, TIMM21, CPN2, HSP90AB1, CARD19, CYP4F8, ZNF24, TROAP, ZNF511,
SCUBE3, ADAM32, IKZF4, FBXO7, GNA13, CCR5, GALNT6, ADAMTS5, CMC1, COXFA4L3, TC2N, USP31, RGS10, GPR108, SERTAD3, PRRG2, TRIM29, SH2D4A, DCAF15, CDX2, PLA2G2D, AK8, TRIM2, PKMYT1, MUM1,
ELMOD2, TBCB, GHRH, BPIFB4, ZNF212, PIK3CG, CCDC59, MLXIP, NARS1, HIGD1A, TICAM2, BACC1, CTR9, AGTRAP, ANKRD16, SPICE1, TJAP1, FLVCR2, CITED1, BICD2, FASTKD1, CAMKMT, TBX20, HPD, NEK4,
ZNF438, TCF7L1, KCNA1, UGT8, ZNF559-ZNF177, SIT1, LRRIQ3, ZNF8, ESPNL, TBC1D12, AASS, CPVL, KLHL21, DOK3, DCLRE1A, ZNF646, SNRPD1, NOD1, CCDC121, TOMM40, ATP23, LYSMD2, GNE, RBM19, SLC25A30,
SFMBT2, MAPK6, FUT7, RALGPS1, ENGASE, CHIC2, KAT2B, CAMTA1, GLOD5, SLC45A4, RPS19BP1, MRTO4, GFUS, MPZ, MRPL45, AANAT, ARL6IP6, CBFA2T2, CBX3, REEP4, ERBB2, KIAA2013, IVD, EAF1, CEP57L1,
EBF1, PLIN4, P2RX3, RHOF, GAS2, TFAP2A, TNS4, TLK2, TCEANC2, MCM5, SALL3, C1orf216, CHP2, GFOD2, TSHZ1, SPATA9, SEPTIN14, TRPM2, SNPH, ELAC2, MCF2, KIRREL1, FBLN7, ZBTB37, JMJD6,
SALL2, EPC1, BAZ1A, PFKFB3, IQCB1, IL17D, PLK1, CIAO1, CNTD1, NAP1L2, TMPRSS5, SMIM3, C19orf81, BAZ1B, KARS1, MPP1, GMNN, SMIM19, ADAD2, GHITM, LPCAT2, SMIM20, BICRA, HAPSTR1, ZCCHC8,
MTUS2, SSRP1, DPP9, TTC33, HSPB7, GLUD1, FBN2, TAF13, CST9L, ATG16L2, ELOA, BCOR, HOXB2, NBEAL2, HTRA4, ZNF354C, ADCY4, EHMT2, EIF4B, ZMAT1, VWA5B2, NPPC, ASPG, PCDHB11, EML4,
ZNRF2, VEGFA, GIMAP1-GIMAP5, CHD6, PLD5, PDLIM2, CYBC1, SLC22A8, RSPO4, BCL7B, RALBP1, SEC14L4, AMOTL2, COX11, CYP26B1, ZNF729, CCR7, ADAMTS20, ASIC1, DCAF10, H2BC18, ANAPC1, IMPG2, YOD1, FAF1,
KIF3B, PCMTD1, ACBD6, FYTTD1, FBXO46, UBE4B, HNF1B, CD274, ZCCHC24, ADGRG3, UBXN7, ZNF764, UNC5B, PSTK, ENTPD1, MROH6, ESRP2, TOPORS, PEX10, CHRNA1, SSPOP, ZNF444, IWS1, COPS7B, CAMK2G,
RPS20, MME, FTH1, ZC3HAV1L, GLIS2, GPR21, HOXA5, BNIP3, GLDN, NFAM1, STAT5A, HNRNPH2, HABP4, SUGT1, TLR7, RUNDC1, FBXO31, DPYS, TNFSF13B, LRP3, DIP2B, KLC2, ACR, COIL, C1QTNF12,
HIBCH, PRELID3A, LYG1, ERBB3, TGFBRAP1, AFM, FBXO5, CTSE, ZNF592, VPS37A, ADGRE5, RBM12, PKD1L3, CSNK1G3, CLGN, KDM3B, H2AZ1, BDKRB2, MBNL1, SCFD2, VWA5A, SLC36A4, C14orf39, ADAM7, PNKD,
CPLANE2, RNASEH2A, OSBPL7, SLC35G1, CDH3, VTA1, PTHLH, DNAJC8, ERICH6B, KANSL1L, EPHX3, H2AJ, SHB, RRH, IKZF1, PGBD1, CFAP77, RNF157, CFD, PIGO, LRRC75B, ETV6, CLUH, MAPK13, IQGAP3,
CFAP299, RASAL3, ANKRD11, HTR2B, IL12RB2, DHX38, LPAR6, ALG1, PTTG1, MRPL37, DCAF12L2, PRICKLE3, ZNF384, NFAT5, SH3TC1, MFSD8, SIAH2, SLC9A1, HMGXB4, NSD1, GBX1, C5AR2, SERTAD2, CACNA2D4, SRM,
KRT79, PI4K2A, SAMD4A, PTRHD1, HTRA3, MRM1, ASCC3, PAQR9, KHDC4, B3GALT5, CCT2, CRLF2, RGSL1, FBXO36, NAA10, ANKRD9, MRPS10, KCNAB3, RBCK1, CCDC120, MECR, C1orf116, SLC25A10, HOXB1, SPATA20,
OARD1, IFT88, AAMDC, PMS2, KIAA0930, MBP, TMEM171, ELMOD3, BOLA3, SVIP, GDI2, EID2B, TMEM242, GLYAT, TIFAB, ABCF2, ADAP2, EBF3, LIPT2, ACTR10, UGT2A3, CTSK, NR1D2, HAPLN4, QTRT2,
ASXL1, DNASE1, HGS, TIMM9, ZNF654, GBF1, DDX19B, BCL2A1, PIPOX, SSTR5, RASSF4, BTBD16, CABP2, RSAD1, NLRP10, GPR183, SZT2, WNK1, DYNLT2B, EPHB4, NFE2L2, CIMAP2, PHOSPHO1, SPIN4, LARP4B,
DKC1, ULK1, GRIN1, PRKCQ, UCK2, CSTF1, ITGAX, FOXD1, EPHA10, SLC12A9, APOA4, TSEN2, CHGA, ADRA2C, LYSMD1, LEPROTL1, FNDC11, URGCP, GADD45B, ALKBH6, ZKSCAN1, FLYWCH1, TMEM231, CDNF, ICAM4,
CLEC4F, ALMS1, GOLT1B, C1orf159, RBP2, TKFC, REPS1, BRMS1, IMPDH1, STAR, CAMSAP3, MED23, ARL13B, GFER, PCDHA12, KCNIP1, TSC1, ARPC5L, CCNA2, BFSP1, KCNQ1, GDF7, OAS1, LRRC3C, PFN2,
TNRC18, TPRA1, SERTAD1, POGLUT1, LDLRAP1, PIK3R6, DDX25, RNF208, PCYOX1L, EPC2, ASAH2, CRACR2B, SIAH3, MEDAG, SGCA, SKA1, NUDT17, UTP6, BRICD5, PSTPIP2, CDYL, ERMARD, TFPT, LGI2, OLFML2B,
GPX5, HSDL1, ENTPD7, TNFSF12, LINGO4, SEPTIN10, SUPT16H, CD38, PCDHB15, FAM168B, OR11A1, TRAM1L1, STIL, GLRB, AKAP7, TAF2, GPR152, SF3B4, WFDC9, IKBKG, CFAP263, IKZF3, ABCA5, OR2T8, SAMD10,
EZH2, OIT3, SKP1, SLC11A2, NFS1, CATSPER2, FGF12, RHBDD3, RIBC1, TNFRSF12A, NUP54, NXF1, ELOVL2, OLR1, DRC5, KCNK5, SLC25A33, MAGEB1, ZDHHC1, AGPS, DRAM2, RPL7A, MMP8, TMEM234, RGL2,
NAIF1, ST8SIA1, KCNQ4, TIFA, ISY1-RAB43, PYGO2, ITPKC, INSR, LIN28A, SPATA22, RIN2

Low expression (637):
KBTBD2, P4HA1, MCFD2, TMTC3, ANGPTL1, CYB5R4, TSNAX, SPCS1, ATP6V1F, LRRC8D, PHYKPL, NRARP, ERGIC1, FGD5, EIF5A, TFCP2L1, XTBD1, AGR3, STX5, TBC1D13, UBE2A, ATXN7L1, SAYSD1, FCGR2B, GPR142,
KCNMB4, NDUFS4, GIGYF2, FEM1B, POLL, SYNGR1, KBTBD7, PIK3C2G, FERRY3, SIL1, MCRIP1, MIS12, VPS26A, ACER3, ST6GAL2, SLC25A42, HEY1, PHF13, FIBIN, DVL1, PCGF1, PKM, TMA7, CBY1, CD69,
CYC1, PPRC1, REC114, SUPT5H, CPXM2, SUCO, MFSD11, MTTP, GMEB1, RCOR2, WDR26, HSD17B10, MTBP, RIPK3, ATG13, MERTK, FERMT2, CCDC28A, TRMT44, MAGT1, RAB1A, ARMCX2, PIK3C2A, TRAPPC14, SELENOW,
CAMSAP2, MISO1, CNPY4, CCDC117, COL6A2, BBS4, SNX6, RAD54L, CPA3, ANTXR1, SETDB2, TBC1D10C, GLT6D1, ACYP1, FCF1, RAC3, XYLT2, DOHH, RSPO1, TOE1, DCAF12, TPST1, ABL2, LRRD1, TRPT1,
TMCO6, SEMA6C, SDK2, TSGA13, TBXT, NECTIN2, ARID3B, EEF1B2, RNASEK, CCNK, PANK1, KIF23, ZNF286A, VCF1, KLHL20, OR10W1, FREY1, SLC25A32, EFCAB11, VAMP4, PTPRN2, SYT9, C7, PTGS2, DYM,
IVNS1ABP, NCOA3, BLVRB, BPIFB2, WDR74, ARHGEF26, RAB11FIP4, PHYH, ADIPOQ, DLGAP4, UBE2K, CHURC1, SLC16A13, PCBP4, TMEM256, BARX2, ARHGAP20, CAMKK2, ME2, FYB2, TMED3, ATAD1, LLPH, MCM4, MAU2,
CDIPT, DNAL4, RNF10, LURAP1, MADD, BTBD7, SLC9A5, MTFR1L, PLCZ1, LIPG, TMEM38A, DCTN4, MYG1, ZHX1, VANGL1, PTK2, PRR12, PMM2, AGO3, BAIAP2, SAMD5, DAPK2, SQLE, RTCB, RAB33B,
TSPAN33, TNFSF4, SLC6A20, CCNL1, NR2C2, RNASE2, LLGL2, ZNF25, TEPSIN, ANKS3, PXDN, LYRM4, ECT2, EIF2S1, TNR, PDCD6, OR6A2, CFAP74, HNF4G, LIN37, SERPINB2, EIF4E2, WWP2, RAB11FIP3, GRN,
BTAF1, SNAP29, SLC25A27, RHBDL1, CXXC4, PIANP, ACAD10, UPF1, RNF14, SPATS2, WDR5, AICDA, NHLRC2, WDR48, RAB33A, TFAM, TBCK, NACC1, PROX1, HERC1, GPAT3, PIGY, OR10J5, BANP, HDGFL2,
ALDH6A1, COMMD2, KRT40, DCAF13, SIRT1, FMC1, NIN, RRAS2, FAM229B, DCTN3, TRUB1, OR4K1, SOAT1, STON2, FHIP2A, UPB1, PM20D1, SHPK, TSKU, PACSIN1, LRRC38, EDEM3, RPAP3, USE1, GABRA1,
ZNF565, TMEM176B, PRR23A, ARCN1, SOX18, ADAMTS15, DBX1, NME7, CMTR1, CRTC3, PARD3B, AHR, NEDD8, COMMD3, RBM12B, NEK7, AMT, SAP30BP, PPIL6, CHAC2, KCNK15, SH3D19, RAD9B, TM9SF3, AFF1,
APEX2, CGAS, FRY, DOLPP1, MEA1, NUBP2, RPL13, KCTD14, TSPAN11, YBX1, ANKRD23, EXOC7, TMEFF2, CCDC178, TCP11L2, IL27RA, PPP1R9A, ROPN1L, CCDC97, CRIP1, CDK5, GRAMD1A, NDEL1, SLC44A5, TNNT1,
USP4, SLC25A21, CALHM2, RSPH3, SETX, MDM4, IYD, DCC, CYP11A1, FAM91A1, SCP2D1, PPP1R11, RPL31, CFP, COMMD10, ZNF236, EPCAM, CDPF1, IL4, POMGNT1, EGFL7, RNF169, ADNP2, SMC1B, SFXN3,
MICAL1, PGRMC2, SLC35D1, IZUMO1R, SAMD11, NPEPPS, ERP44, ERCC1, SLC25A19, ZNF280D, CBX7, HEPHL1, FCRLA, KRTAP15-1, LTK, FMO1, CLSTN3, CD109, XPC, SLC39A10, AGR2, RPL11, RTL6, ACTG1, DYNC2LI1,
TMEM204, MAF1, MN1, FBXW11, THEMIS, VPS13C, INHA, BOC, TMEM183A, UTP15, ETF1, C2CD5, PEA15, TRIM55, PUSL1, TDRD5, OR6N1, LAMP2, COTL1, SLC26A2, PRR14, LRRC10, SENP2, ASXL3, SLC12A7,
TBC1D32, RANBP1, KLHDC8B, PTP4A3, MORN4, BANF1, HECW2, TMEM200A, CREB3, NAGLU, CCNJ, CGREF1, MIX23, PCMTD2, SMAP2, CBL, RIBC2, TECPR2, MRPL35, TRIM8, MARCHF10, MCM2, KATNAL1, SNX10, NAGPA,
RIT1, RPL22, ZFP92, TNFRSF8, ELFN2, TMEM212, TRAFD1, PLCB3, BEX1, RPS3, TP63, PRPS1L1, ZNF648, NFYB, ARL2BP, CNOT6L, TGFB1, ESYT2, GAMT, CDC42EP4, SERAC1, MLYCD, GRIP1, VPS52, CSNK1E,
SPRED1, PLIN5, BTBD6, NLGN3, TPD52, ILK, DSG4, EXOSC7, FAM110A, PIK3IP1, DTX2, RC3H1, SLC24A3, SH2D3C, TFAP2C, MTA1, TMEM219, UNKL, STAT6, ST6GALNAC3, R3HDM2, IHO1, MATN4, SLC2A12, ACKR2,
VMAC, SAXO5, DGKG, HEMGN, MRPL27, GPR50, ITM2B, NELL2, ZNF296, MAPK8IP1, LRAT, TOLLIP, PKP4, RARG, TMBIM6, UBR3, GJB4, TUBGCP3, TMEM201, ANGPT4, ENOX1, KRI1, SHE, KRAS, ABCA13,
SYCE3, AVPR1A, IPO5, BBS9, CTNS, ZAP70, C10orf53, FGD6, PDCD4, MED27, PTX4, TTC16, ARL6IP5, SMURF2, VPS11, EXTL1, LECT2, CHCHD3, TOM1, CACNG8, ASPSCR1, PTPRO, BZW1, HPDL, CBR4,
GALNT16, ARFGAP2, CDK5RAP3, HYOU1, NIBAN1, OXCT1, DYNLRB2, CBFB, DNAJC14, HSPA4, SMPDL3A, SEMA3C, MYCBP, ARPC3, API5, EGLN2, FOXC1, DNAJA3, SMOX, CD63, PSMA1, WRNIP1, WLS, CLPS, ANKRD44,
VAMP3, ECI1, ZC2HC1B, ZC3HAV1, TLE3, MTMR9, ZNF644, EXOC4, MMS19, FLAD1, LY6G6C, TUBGCP6, NEUROG2, NGRN, SGCE, RPS15A, SLC8B1, COQ4, TAS2R10, IL1RAPL1, PCDHGC3, CCL3L3, NPAS1, DAB1, LIN52,
DDB2, VPS54, ACVR2A, CASR, PRKRA, PTOV1, AP1G1, C14orf119, ZIC4, OSBPL2, PYGO1, TM4SF5, OR4M1, ELF1, TAPBPL, ANXA13, COPZ2, CYP17A1, POLB, PHETA2, ZNF226, PSME3IP1, TMEM192, SNX15, ZNF180,
GTF3C2, TGDS, LDB1, TRMT2A, SLC50A1, PRSS57, NR2C1, NUDC, VPS33A, BORCS7, SV2B, DNAJC4, ANKRD52, LRRC41, RIPOR1, EIF3L, SULF2, RAD9A, ZBTB11, SSR4, NHLH2, HBS1L, TMEM138, ZNF410, GAPVD1,
AMD1, CYP7B1, LPAR5, DYRK2, OLFM4, AWAT2, PPP6R1, SPOPL, NPEPL1, ATP6V0D1, MYSM1, WBP1, UPF3B, PIK3R4, TMEM50A, AKNAD1, HNRNPK, FBXO8, PPM1M, LRRC58, RPS21, ARFGAP3, PALM, SMPD1, SLC1A3,
ARID4A, SENP6, AP4M1, FTSJ3, KDM5B, PKHD1L1, UBALD2, XRCC4, TCTA, GJA5, LRP1, DMAC1

Set: r9 part of spinal trigeminal nucleus, interpolar part
